Phenotype: abnormal chromatin silencing at centromere outer repeat
Species: Schizosaccharomyces pombe
Database: PomBase single-locus phenotype annotations
Description: A transcription regulation phenotype observed in the vegetative growth phase of the life cycle in which chromatin silencing at the outer repeat region of the centromere is abnormal. Chromatin silencing is the observed effect of processes that repress transcription in a region of the genome that is normally assembled into heterochromatin.
Identifier: FYPO:0002346
Synonyms: abnormal centromere outer repeat region chromatin silencing; abnormal chromatin silencing at centromere otr; abnormal chromatin silencing at centromere outer repeat region; abnormal chromatin silencing at centromere outer repeat region during vegetative growth; abnormal chromatin silencing at centromeric outer repeat region; abnormal heterochromatic silencing at centromere outer repeat region
Parent terms: is a abnormal chromatin silencing at centromere
Child terms with annotated genes: decreased chromatin silencing at centromere outer repeat (275); increased chromatin silencing at centromere outer repeat (20); decreased establishment of chromatin silencing at centromere outer repeat region (7); abolished chromatin silencing at centromere outer repeat (11)

Genes whose perturbation gives this phenotype (8):
- epe1 (Jmjc domain-containing protein Epe1): epe1-H297A (amino_acid_mutation, Overexpression, cell growth assay) PMID:17948055; epe1+ (wild_type, Overexpression, cell growth assay) PMID:17948055; epe1delta (deletion, cell growth assay) PMID:17948055; 3 more
- pcf1 (histone H3-H4 chaperone, CAF assembly factor (CAF-1) complex subunit A Pcf1): pcf1delta (deletion, cell growth assay) PMID:18761674
- asf1 (histone H3-H4 chaperone Asf1): asf1-33 (amino_acid_mutation, Not assayed or wild type, transcript expression level) PMID:22291963; asf1-33 (amino_acid_mutation, Not assayed or wild type, cell growth assay) PMID:22291963
- cut4 (anaphase-promoting complex platform subcomplex scaffold subunit Apc1): cut4- (unknown, Not assayed or wild type, reporter gene assay) PMID:19117951; cut4-553 (unknown, Not assayed or wild type, reporter gene assay) PMID:19117951
- pcf2 (CAF assembly factor complex subunit B Pcf2): pcf2delta (deletion, cell growth assay) PMID:18761674
- cut9 (anaphase-promoting complex TPR lobe subcomplex subunit Cut9/Apc6): cut9-665 (amino_acid_mutation, Not assayed or wild type, reporter gene assay) PMID:19117951
- pcf3 (CAF assembly factor complex subunit B Pcf3): pcf3delta (deletion, cell growth assay) PMID:18761674
- snu4 (ncRNA): prp13-1 (nucleotide_mutation, Not assayed or wild type, reporter gene assay) PMID:20018856

Further genes annotated to more specific terms (292):
abo1, abz2, ago1, ags1, alp13, ani1, ani2, any2, arb1, arb2, aro1, atf1, brl1, brl2, byr3, caf1, cat1, cbp3, cbp7, cbr1, cdc28, cdr1, cdr2, cdt2, chp1,
chp2, cid12, cid14, cki3, clr1, clr2, clr3, clr4, clr6, cop1, cox1102, cpc2, cpn1, csn1, csn2, cul4, cut3, cwf10, cwf11, cwf2, cyc2, dbl8, dcr1, ddb1, dhp1,
dis3, dpb3, dpb4, dri1, drp1, dsh1, dus3, elp3, elp5, enp1, eri1, ers1, etr1, faf1, fep1, fft3, fip1, fub2, fyu1, gar2, gcn5, gly1, grt1, hca4, hht1,
hht2, hht3, hip1, hip3, hip4, hpt1, hrp1, hsp104, hsp90, hst2, hst4, hta2, idh2, iec1, ies4, ino80, irc20, iss1, its8, jmj3, kap104, kap111, kap114, kin1, knh1,
krs1, lem2, lid2, lkh1, lsd1, lsd2, mak2, mas5, mcl1, mcm2, mcs2, mdm31, med1, med20, mef1, mex67, mit1, mkt1, mlo2, mmf2, mot2, mrc1, mrt4, msc1, msi2,
ned1, nhp6, noc1, noc201, nog1, nop2, nop4, nop58, nup155, nup45, nur1, nxt1, nxt3, oga1, pac1, paf1, pas1, pet1, pfd1, pgi1, pha2, pir2, pli1, pob3, pof3,
pol1, pot1, prp10, prp11, prp12, prp16, prp31, prp39, prp5, prw1, pss1, pst1, pub2, puf1, puf6, put2, pyp2, rad25, raf1, raf2, rbm10, rdp1, res2, rfp1, rhp6,
ria1, rik1, rkr1, rlc1, rna14, rod1, rpb1, rpb2, rpb8, rpl1502, rpl1702, rpl1802, rpl1902, rpl2102, rpl2301, rpl2401, rpl2402, rpl2502, rpl2801, rpl29, rpl3602, rpl402, rpl4302, rpl502, rpl702,
rpl803, rpm1, rpp21, rpt2, rpt3, rpt6, rrp41, rrp9, saf1, saf3, saf5, san1, sap49, sde2, sds21, set1, set2, set3, sfc7, sgf11, sgf73, shf1, sif2, sif3, sir2,
skb15, slm9, smd2, smd3, snd302, snt2, spc25, spc34, SPOM_SPAC24B11.05, SPOM_SPAC30D11.14C, SPOM_SPAC3H8.08C, SPOM_SPAC4H3.06, SPOM_SPAC56E4.03, SPOM_SPAC694.04C, SPOM_SPAC806.06C, SPOM_SPAC9.02C, SPOM_SPAP8A3.07C, SPOM_SPBC215.06C, SPOM_SPBC30D10.14, SPOM_SPBC577.03C, SPOM_SPCC569.05C, SPOM_SPCC613.01, SPOM_SPCC63.06, spt16, spt6,
srb8, srp2, ssr4, stc1, stt4, swi6, sxa1, taf1, taf4, taf7, tas3, tea4, tfa1, tfb1, tif313, tif5, tom40, tos4, tpz1, tri1, trk1, trm6, trm7, trm732, uaf2,
ubc13, ubp14, ubp3, ubp8, ura1, ura2, ura3, urh2, vma3, vms1, vps26, vps4, vtc2, wee1, wtf13, ysh1, zas1
